Organism: Homo sapiens
Source: Human Phenotype Ontology gene annotations

Genes with this phenotype in their diseases (5):
- CLCN7 (Cl-/H+ antiporter 7): Intermediate osteopetrosis (ORPHA:210110, frequent)
- PLEKHM1 (pleckstrin homology and RUN domain containing M1): Intermediate osteopetrosis (ORPHA:210110, frequent)
- AXIN1 (axin 1): craniometadiaphyseal osteosclerosis with hip dysplasia (OMIM:620558, 6/6)
- TCIRG1 (T cell immune regulator 1, ATPase H+ transporting V0 subunit a3): autosomal recessive osteopetrosis 1 (OMIM:259700); Intermediate osteopetrosis (ORPHA:210110, frequent)
- TNFRSF11A (TNF receptor superfamily member 11a): Paget disease of bone 2, early-onset (OMIM:602080, 1/1)

Phenotype: Sandwich appearance of vertebral bodies
Identifier: HP:0004618
Parent terms: is a Abnormal vertebral body morphology
